# sodium:phosphate symporter activity

Organism: Danio rerio
Source: Gene Ontology annotations
Aspect: molecular function
Evidence codes: IBA biological aspect of ancestor; IDA direct assay; IEA electronic annotation; ISS sequence or structural similarity

Enables the transfer of a solute or solutes from one side of a membrane to the other according to the reaction: Na+(out) + phosphate(out) = Na+(in) + phosphate(in).

Genes annotated directly (8):
- slc17a6a (solute carrier family 17 member 6a): enables, ISS
- slc17a6b (solute carrier family 17 member 6b): enables, ISS
- slc17a8 (solute carrier family 17 member 8): enables, ISS
- slc20a1a (solute carrier family 20 member 1a): enables, IBA
- slc20a1b (solute carrier family 20 member 1b): enables, IBA
- slc34a1a (solute carrier family 34 member 1a): enables, IEA; IBA
- slc34a1b (solute carrier family 34 member 1b): enables, IEA; IBA
- slc34a2b (solute carrier family 34 member 2b): enables, IDA PMID:12488247; IDA PMID:27784684; IEA

Identifier: GO:0005436
Synonyms: sodium/phosphate symporter activity
Parent terms: is a phosphate transmembrane transporter activity; is a solute:sodium symporter activity
